# developmental and epileptic encephalopathy 31A

Organism: Drosophila melanogaster
Source: Alliance of Genome Resources disease annotations
Evidence codes: IEA electronic annotation

A developmental and epileptic encephalopathy characterized by onset in the first months or years of life of refractory seizures and global developmental delay from early infancy that has material basis in heterozygous mutation in the DNM1 gene on chromosome 9q34.

Associated genes (1):
- shi (shibire): implicated via orthology, IEA based on DNM1 (Hsa), Dnm1 (Mmu)

Identifier: DOID:0080437
Synonyms: DEE31; DEE31A; developmental and epileptic encephalopathy 31; developmental and epileptic encephalopathy 31A, autosomal dominant; early infantile epileptic encephalopathy 31; EIEE31
Parent terms: is a early infantile epileptic encephalopathy; is a autosomal dominant disease; is a developmental and epileptic encephalopathy
